SLAMF9 (Homo sapiens): relations recorded in curated interaction databases

SLAMF9 interacts with ATP2B2 (BioGRID) [PMID 33961781]; CAND2 (BioGRID) [PMID 33961781]; INSYN1 (BioGRID) [PMID 33961781].